Organism: Xenopus laevis
Source: Gene Ontology annotations
Aspect: molecular function
Evidence codes: IEA electronic annotation

Genes annotated directly: enables, IEA (4):
rabggta.L, rabggta.S, rabggtb.L, rabggtb.S

GO term: Rab geranylgeranyltransferase activity
Catalysis of the reaction: 2 geranylgeranyl diphosphate + protein-cysteine = 2 S-geranylgeranyl-protein + 2 diphosphate. This reaction is the formation of two thioether linkages between the C-1 atom of the geranylgeranyl groups and two cysteine residues within the terminal sequence motifs XXCC, XCXC or CCXX. Known substrates include Ras-related GTPases of a single family and the Rab family.
Identifier: GO:0004663
Synonyms: geranylgeranyl-diphosphate,geranylgeranyl-diphosphate:protein-cysteine geranyltransferase activity; GGTase-II activity; GGTaseII activity; protein geranylgeranyltransferase type II activity; Rab-protein geranylgeranyltransferase activity; RabGGTase activity
Parent terms: is a protein geranylgeranyltransferase activity
